Organism: Homo sapiens
Source: SynGO

Annotated genes (70):
- RPL10 (ribosomal protein L10): PMID 16452087 ()
- RPL10A (ribosomal protein L10a): PMID 16452087 ()
- RPL11 (ribosomal protein L11): PMID 15020595 ()
- RPL12 (ribosomal protein L12): PMID 25211037 ()
- RPL13 (ribosomal protein L13): PMID 25211037 ()
- RPL13A (ribosomal protein L13a): PMID 25211037 ()
- RPL14 (ribosomal protein L14): PMID 25211037 ()
- RPL15 (ribosomal protein L15): PMID 25211037 ()
- RPL17 (ribosomal protein L17): PMID 25211037 ()
- RPL18 (ribosomal protein L18): PMID 15020595 ()
- RPL21 (ribosomal protein L21): PMID 25211037 ()
- RPL22 (ribosomal protein L22): PMID 25211037 ()
- RPL23 (ribosomal protein L23): PMID 25211037 ()
- RPL23A (ribosomal protein L23a): PMID 25211037 ()
- RPL24 (ribosomal protein L24): PMID 16452087 ()
- RPL26 (ribosomal protein L26): PMID 25211037 ()
- RPL27 (ribosomal protein L27): PMID 25211037 ()
- RPL27A (ribosomal protein L27a): PMID 25211037 ()
- RPL28 (ribosomal protein L28): PMID 25211037 ()
- RPL29 (ribosomal protein L29): PMID 16452087 ()
- RPL30 (ribosomal protein L30): PMID 25211037 ()
- RPL31 (ribosomal protein L31): PMID 16452087 ()
- RPL32 (ribosomal protein L32): PMID 25211037 ()
- RPL34 (ribosomal protein L34): PMID 25211037 ()
- RPL35 (ribosomal protein L35): PMID 25211037 ()
- RPL35A (ribosomal protein L35a): PMID 25211037 ()
- RPL36 (ribosomal protein L36): PMID 16452087 ()
- RPL36A (ribosomal protein L36a): PMID 25211037 ()
- RPL37 (ribosomal protein L37): PMID 16452087 ()
- RPL37A (ribosomal protein L37a): PMID 25211037 ()
- RPL38 (ribosomal protein L38): PMID 16452087 ()
- RPL4 (ribosomal protein L4): PMID 16452087 ()
- RPL5 (ribosomal protein L5): PMID 16635246 ()
- RPL6 (ribosomal protein L6): PMID 16635246 ()
- RPL7 (ribosomal protein L7): PMID 16452087 ()
- RPL7A (ribosomal protein L7a): PMID 16452087 ()
- RPL8 (ribosomal protein L8): PMID 16452087 ()
- RPL9 (ribosomal protein L9): PMID 16452087 ()
- RPLP0 (ribosomal protein lateral stalk subunit P0): PMID 14532281 ()
- RPLP1 (ribosomal protein lateral stalk subunit P1): PMID 25211037 ()
- RPLP2 (ribosomal protein lateral stalk subunit P2): PMID 16452087 ()
- RPS10 (ribosomal protein S10): PMID 25211037 ()
- RPS11 (ribosomal protein S11): PMID 25211037 ()
- RPS12 (ribosomal protein S12): PMID 25211037 ()
- RPS13 (ribosomal protein S13): PMID 15020595 ()
- RPS14 (ribosomal protein S14): PMID 25211037 ()
- RPS15 (ribosomal protein S15): PMID 15020595 ()
- RPS15A (ribosomal protein S15a): PMID 25211037 ()
- RPS16 (ribosomal protein S16): PMID 25211037 ()
- RPS17 (ribosomal protein S17): PMID 16452087 ()
- RPS18 (ribosomal protein S18): PMID 16452087 ()
- RPS19 (ribosomal protein S19): PMID 16452087 ()
- RPS2 (ribosomal protein S2): PMID 16452087 ()
- RPS20 (ribosomal protein S20): PMID 16452087 ()
- RPS21 (ribosomal protein S21): PMID 16452087 ()
- RPS23 (ribosomal protein S23): PMID 16452087 ()
- RPS24 (ribosomal protein S24): PMID 25211037 ()
- RPS26 (ribosomal protein S26): PMID 25211037 ()
- RPS27 (ribosomal protein S27): PMID 23071613 (intacttissue, msms, generic, none)
- RPS27A (ribosomal protein S27a): PMID 25211037 ()
- RPS28 (ribosomal protein S28): PMID 25211037 ()
- RPS3 (ribosomal protein S3): PMID 16635246 ()
- RPS3A (ribosomal protein S3A): PMID 16635246 ()
- RPS5 (ribosomal protein S5): PMID 25211037 ()
- RPS6 (ribosomal protein S6): PMID 15020595 ()
- RPS7 (ribosomal protein S7): PMID 16452087 ()
- RPS8 (ribosomal protein S8): PMID 15020595 ()
- RPS9 (ribosomal protein S9): PMID 16452087 ()
- RPSA (ribosomal protein SA): PMID 16452087 ()
- UBA52 (ubiquitin A-52 residue ribosomal protein fusion product 1): PMID 16452087 ()

Synaptic term: postsynaptic ribosome
GO term: SYNGO:postsyn_ribosome
